Transcription factor: ZNF112 (zinc finger protein 112)
Species: Homo sapiens
Database: ChEA3 tissue library, cervix
Content: genes co-expressed with the factor in samples of this tissue

Co-expressed genes (300):
ZNF184, GOPC, ZNF436, SPATA7, ZNF189, ANKRD50, SMARCAD1, ZMYND11, BBS10, HDHD2, ZNF510, NCBP2, GOLGA5, ZFYVE9, ZNF146, CSDE1, LCA5, CAMSAP2, ZBTB14, C10orf88, COG6, TMEM237, TRPC1, ZNF443, SLC25A46,
AGGF1, GNPDA2, ARHGAP42, DESI2, URI1, TMEM117, TMEM263, RBFOX2, FIG4, MARCHF5, BBS7, VEZF1, ZNF607, MSANTD4, SCRN3, ZBTB41, ZFP91, RCBTB1, ALKBH8, BBS12, KAT14, ZNF227, ZNF214, RNF146, AKAP11,
YES1, TMEM64, PLPP6, ANKIB1, SPIN1, PPM1A, MBLAC2, PPP1R3D, HEBP2, DIMT1, MINDY3, PRRC1, CBX1, DYRK3, PGBD1, KIAA0232, UBE2H, ARL5A, ZKSCAN4, KLHL12, RDH14, AIDA, HCFC2, GNAI1, MIB1,
TRIM23, KATNAL1, DCAF6, CMPK1, SEC23A, SMAD5, PPP3CB, RWDD4, RYK, ZNF134, NFYA, RAP2A, AK3, NAPEPLD, ZNF180, DMRTA1, TSLIG3A, GNG12, PRKAB2, NCKAP1, ADH5, TWF1, TCAF1, CDC50A, TP53RK,
GABPA, PCMTD2, DNAJC13, SUGCT, GUF1, SP3, RABEP1, TOPORS, UBE2E3, RAG1, SLC30A9, ZHX1, DORIP1, AKAP3, CCDC112, RBM27, SGCE, CGGBP1, CEP170, PTPRA, REXO2, ANKRA2, EXOC5, VN1R83P, FAM8A1,
IMPACT, PRIMPOL, C5orf24, POT1, CSNK1G3, ASB7, LVRN, CTD-2623N2.3, TRUB1, RASA1, C4orf46, SEC24B, PIK3CA, TRAPPC6B, USP46, RANBP9, OXR1, ZFP69, DHX40, SMARCA5, RAB23, DSTNP1, SUCO, MAP3K7, RAB28,
ZNF491, USO1, TRIM32, LRIG3, HNRNPLL, RNF38, PLAA, CUL4B, ZNF627, VAMP4, HDAC2, SEPTIN2, DUS4L, NEDD1, IL17D, ZNF260, MTA3, DSTN, KIF5B, MMUT, STX2, KIF13A, GPR161, CALU, KLHL27,
ZSCAN21, EFR3A, PSIP1, SPIRE1, ADAM9, STAG1, AP3S1, ZNF420, MEX3C, BIVM-ERCC5, SRPX, VCF1, CDC37L1, WDR26, KCTD3, MTNAP1, DCBLD1, MAP4K4, GLRB, TM9SF3, CRYBG3, FBXO11, MOCS2, ABC14-864958H18.2, MAP4K5,
CDR2, COPB2, SAYSD1, ZNF30, LRRCC1, EFCAB7, VPS54, TBCEL, FKTN, SS18, PEX7, TSEN15, AC013461.1, ARSJ, PCDHGA7, SGCB, SLC9D1, ZNF879, CFAP97, TRIP12, KLF3, AVEN, CCIN, ZNF664, C6orf120,
SMARCE1, ZW10, ZSCAN23, POLR2M, TMX3, SOS1, UBTD2, SMIM43, SCYL2, SOS2, CRLS1, DZIP1, ASNSD1, TRAM1L1, DCP1B, ARL1, ZBTB6, CEP170P1, ZBTB38, SSX2IP, CPOX, BMS1P16, APC, CEP120, MTFR1,
G3BP2, EIF2AK4, PAFAH1B1, PKIA, ZNF658B, SMAD4, ARL6, KCTD8, LRCH1, HOXD8, GPR176, TWSG1, WASHC5, GNPAT, WWP1, ACVR1C, TMEM184C, PDIK1L, MMGT1, CYP39A1, WWTR1, FAM199X, TMX4, FRS2, B3GLCT,
ADSS2, SOCS5, ZMYM2, FAT4, FEM1B, RNF139, PRDM4, TPT1, ELOVL4, MANEA, WASL, PRKAR1A, FBXL3, SYT1, PCDHGB5, POLR3F, BCLAF1, RAI14, NUDT12, RIMKLBP2, CCNY, TULP3, MSRB3, STRADB, ADGRA3
